Transcription factor: FOXP4 (forkhead box P4)
Species: Homo sapiens
Database: ChEA3 tissue library, other lower GI
Content: genes co-expressed with the factor in samples of this tissue

Co-expressed genes (300):
CEBPA, FGFR3, CHST13, GPR142, VSTM2B, PLAGL2, ADGRB2, LRP5, FEV, FOXF2, FN3K, ARID3A, ZFPM1, NECTIN1, ERBB2, SSTR5, FOXO6, INSM1, CRYBA2, CHGA, FGFR4, GPR119, BTBD17, PRXL2B, BAHCC1,
PARP1P1, F7, IGLON5, HPN, C2orf72, GATA6, CELF3, ARHGEF10L, TNRC18, GRIK5, PTPRF, HNRNPA3P16, NEURL1, PLPPR3, RXRA, PITX1, SLC7A10, FRZB, CTB-60B18.23, FOXA1, STARD10, ANKRD63, HNF1A, RFLNA, FBXO2,
NTN1, GRIK4, NRARP, TUBB8P6, JPH2, AC005014.5, OSBP2, MSNP1, WNK2, AC009014.3, PKLR, GNAI2P1, AGRN, ITM2C, B3GNT3, COL2A1, RAVER1, NEUROD1, EEF1A1P15, FZD8, CFL1P4, SSTR3, CAMSAP3, RAP1GAP, HS6ST1P1,
SIPA1L3, ALDH1B1, HNF4A, C1QL2, PLEKHA6, NEO1, CACNA2D2, GFRA3, TTYH3, P2RX1, CHCHD3P1, FNDC1, NOL4L, ANGPTL6, CASR, TSPAN7, GATA5, VSTM2L, PVR, RP11-350D17.3, RNF224, RP11-286H14.4, IL22RA1, SNRPGP8, CLIC1P1,
RP11-481K9.4, GDNF, MYO7A, ABR, SLC39A5, ESPN, NKX2-3, CDX2, THRA, SOX9, PIK3R2, PADI2, NYNRIN, CIB2, TSPAN18, EPPK1, PRDM16, RAP1BP1, ACVR1B, C1QL1, PABPC1P10, EVPL, KCNH2, LCN9, EFNA2,
H1-10, DYNLL1P3, PKMP2, AC007325.2, C19orf84, IGSF9, CALM3, EMILIN1, NCAM1, NYAP1, NUTM2F, COL16A1, SCN4B, SLC9A3, AMH, ISX, CAMK2N1, MYH14, LA16C-3G11.7, TCF21, CMIP, SCT, GPR148, KHSRP, COL27A1,
FURIN, ADGRG1, RP11-77P16.1, NEUROG3, RP11-615I2.3, PRR13P4, RENBP, UCN3, FZD7, PAX4, AC009502.1, LLPAC-136A2.1, EPHB2, GDF10, MMP15, ST14, TTYH2, FOXF1, HNRNPA1P18, SSXP10, EFNB1, REPIN1, RP11-815J4.5, RP11-524L6.2, NTN3,
PPP1R1A, CLIC6, PHRF1, SLC25A5P8, PCSK1N, WIF1, CDHR5, AMN, HLA-DRB8, RP11-467N20.7, PITX2, PYY, FBRSL1, POFUT1, FOXA3, PLEKHG6, TUBB4BP7, RP11-451J24.1, RPL7P3, TLE3, TMEM238, DAB2IP, SCPEP1, WASF4P, MAMDC4,
SKI, MYRF, HSPD1P2, IGSF9B, GYG2, SRC, MAPK13, HADH, KANK4, ATP5MC2P1, CYP2W1, COL13A1, VDAC1P10, REG4, DPP3P1, ZNRF2P1, SAR1AP1, RP11-355K23B.1, ZFTA, SF3A1, RP11-759L5.2, RP11-396C23.3, ERBB3, BRPF3, PPIAP22,
PRR12, RAB1C, ACSS1, MNX1, CPXM2, LAPTM4BP1, ITLN1, C1DP2, RP1-161N10.1, HTRA3, CELP, SPEG, FLT1P1, NHERF1, CDC42EP5, AMDHD2, ARID1A, AKAP1, MINK1, DOK4, RP11-147K6.2, THRB, ST6GAL1, RP11-672L10.5, RP11-241F15.9,
JADE2, CTA-714B7.4, SORCS2, USH1C, PRDM11, LRRC3, CAP1P2, PABPC1, BCOR, MAB21L2, COL4A6, TTR, TFEB, IGFALS, RPL7P5, SYNPO, SLC7A7, RP11-434H6.2, IGSF3, CAMKV, PHF2P2, SERPINA1, FTH1P5, RP11-166J22.1, UNC5CL,
SDC4P, FCF1P4, RP13-75G22.1, SLC5A6, IGDCC4, HIF3A, NFIX, PFN1P11, RAPGEF1, CTSA, CLDN9, EGF, HMX3, AC021021.1, NEU1, CYP2S1, RHBDF1P1, RP11-555H23.1, CLDN2, SHC1P1, TM9SF4, CTD-2122P11.1, RPLP0P11, RRBP1, SUPT6H
